Cephalophus jentinki: curated Gene Ontology annotations
Source: UniProt-GOA
Evidence codes: ISS sequence or structural similarity

mitochondrial inner membrane (cellular component, GO:0005743)
- MT-CYB (Cytochrome b): located in, ISS
